# bronchitis

Organism: Drosophila melanogaster
Source: Alliance of Genome Resources disease annotations
Evidence codes: IEA electronic annotation

A bronchial disease that is an inflammation of the bronchial tubes. It is caused by bacteria and viruses. The disease has symptom cough with mucus, has symptom shortness of breath, has symptom low fever and has symptom chest tightness.

Associated genes (3):
- HDAC1 (Histone deacetylase 1): marker via orthology, IEA based on Hdac2 (Rno)
- spok (spookier): implicated via orthology, IEA based on CYP1A1 (Hsa)
- spo (spook): implicated via orthology, IEA based on CYP1A1 (Hsa)

Further genes annotated to more specific terms (11):
Acer, Ance, CG11842, FoxP, Hml, lectin-24A, Muc11A, Muc12Ea, Nos, Octbeta2R, Octbeta3R

Identifier: DOID:6132
Synonyms: acute bronchitis; Bronchitides; chest cold; chest infection; chronic bronchitis; CI - chest infection
Parent terms: is a bronchial disease; is a Inflammation; is a Respiratory Tract Infections
Child terms with annotated genes: bronchiolitis (11)
